Organism: Homo sapiens
Source: Rat Genome Database disease ontology annotations
Evidence codes: EXP inferred from experiment; IAGP association of genotype and phenotype

Genes annotated directly (3):
- FOXN1 (forkhead box N1): IAGP PMID:10206641
- LAMA3 (laminin subunit alpha 3): EXP from CTD PMID:12915477
- TINF2 (TERF1 interacting nuclear factor 2): EXP from CTD PMID:18252230

Further genes annotated to more specific terms (75):
KCNH1, HOXC13, PEX26, MSX1, KCNQ3, AIRE, CELSR1, PIGF, GATAD1, IL17RC, GPR33, STAT1, PEX1, MAPK8, MAP3K7, EP300, ATP6V1C1, KRT6B, RP1L1, CTSK, CARD9, IL21R, POC1A, DCUN1D2, GJB6,
CDC45, CAST, GTF2H5, SMARCAD1, ATP6V1B2, RNU6ATAC, CATSPERQ, SASH1, OPA1, TP63, CLEC7A, SLC25A16, PEX6, PLEC, COL7A1, BCLAF1, KRT6A, TNR, RIPK4, RELA, TRAF3IP2, SREBF2, CDK11B, WNT7A, ERCC2,
LDB1, TBC1D24, CDH1, RSPO4, ARID1B, NTRK1, SETBP1, MPLKIP, KRT85, GNAS, IL17F, IL17RA, KRT16, PSAT1, GATAD2B, JAK3, GJA1, SOX9, KRT14, KRT17, CIROP, LMX1B, FZD6, KRT74, PLCD1

Disease: nail disease
An integumentary system disease that is located in nail.
Identifier: DOID:4123
Synonyms: nail diseases
Parent terms: is a integumentary system disease; is a skin disease
Child terms with annotated genes: pachyonychia congenita (4); T-cell immunodeficiency, congenital alopecia, and nail dystrophy (1); dermatopathia pigmentosa reticularis (1); pure hair and nail ectodermal dysplasia (3); photosensitive trichothiodystrophy 1 (4); tinea unguium (4); chronic mucocutaneous candidiasis (14); Onycholysis (14); Malformed Nails (40); Epidermolysis Bullosa Simplex 5D with Nail Dystrophy (6); T-CELL LYMPHOPENIA, INFANTILE, WITH OR WITHOUT NAIL DYSTROPHY, AUTOSOMAL DOMINANT (1); Basaran Yilmaz Syndrome (1); Leukonychia Totalis (2); nail-patella syndrome (2)
